Organism: Saccharomyces cerevisiae S288C
Source: Alliance of Genome Resources disease annotations
Evidence codes: IEA electronic annotation; ISS sequence or structural similarity

Associated genes (2):
- DFR1 (dihydrofolate reductase): implicated via orthology, IEA based on DHFR (Hsa)
- THI7 (thiamine transporter THI7): implicated, ISS based on SLC19A2 (Hsa) PMID:10074490

Further genes annotated to more specific terms (2):
ADE3, MIS1

Disease: megaloblastic anemia
A macrocytic anemia that is characterized by inhibition of DNA synthesis during red blood cell production.
Identifier: DOID:13382
Synonyms: megaloblastic anaemia; megaloblastic anemias; recessive hereditary megaloblastic anaemia 1
Parent terms: is a macrocytic anemia
Child terms with annotated genes: combined immunodeficiency and megaloblastic anemia with or without hyperhomocysteinemia (2)
